KALRN
Homo sapiens, miEAA, NPInter mature

microRNAs (106):
hsa-miR-509-3-5p hsa-miR-4272 hsa-miR-1257 hsa-miR-455-3p hsa-miR-30e-3p hsa-miR-7-2-3p hsa-miR-519b-3p hsa-miR-633 hsa-miR-301a-3p hsa-miR-3125 hsa-miR-224-3p hsa-miR-4275 hsa-miR-301b-3p hsa-miR-30a-3p hsa-miR-302b-3p hsa-miR-524-3p hsa-miR-185-3p hsa-miR-376c-3p hsa-miR-429 hsa-miR-1272 hsa-miR-4295 hsa-miR-193a-3p hsa-miR-148b-3p hsa-miR-508-3p hsa-miR-520d-3p
hsa-miR-19a-3p hsa-miR-200c-3p hsa-miR-375-3p hsa-miR-374a-3p hsa-miR-3154 hsa-miR-659-3p hsa-miR-181d-5p hsa-miR-620 hsa-miR-26b-3p hsa-miR-519e-3p hsa-miR-146a-3p hsa-miR-1284 hsa-miR-600 hsa-miR-132-3p hsa-miR-124-3p hsa-miR-1297 hsa-miR-152-3p hsa-miR-762 hsa-miR-1-3p hsa-miR-431-3p hsa-miR-519c-3p hsa-miR-873-5p hsa-miR-582-3p hsa-miR-30c-2-3p hsa-miR-527
hsa-miR-130b-3p hsa-miR-181a-3p hsa-miR-499a-3p hsa-miR-517c-3p hsa-miR-137-3p hsa-miR-7-1-3p hsa-miR-181c-3p hsa-miR-181b-5p hsa-miR-9-3p hsa-miR-944 hsa-miR-130a-3p hsa-miR-200a-3p hsa-miR-202-3p hsa-miR-3120-3p hsa-miR-573 hsa-miR-141-3p hsa-miR-338-3p hsa-miR-3148 hsa-miR-454-3p hsa-miR-146b-3p hsa-miR-23a-3p hsa-miR-30b-3p hsa-miR-1182 hsa-miR-30c-1-3p hsa-miR-3192-5p
hsa-miR-26a-2-3p hsa-miR-613 hsa-miR-628-3p hsa-miR-550a-3p hsa-miR-376b-3p hsa-miR-145-3p hsa-miR-4262 hsa-miR-206 hsa-miR-148a-3p hsa-miR-30d-3p hsa-miR-33a-3p hsa-miR-1270 hsa-miR-3202 hsa-miR-376a-3p hsa-miR-219a-1-3p hsa-miR-3121-3p hsa-miR-302d-3p hsa-miR-33b-3p hsa-miR-19b-1-5p hsa-miR-589-3p hsa-miR-3116 hsa-miR-203a-3p hsa-miR-23b-3p hsa-miR-519a-3p hsa-miR-622
hsa-miR-200b-3p hsa-miR-548p hsa-miR-595 hsa-miR-212-3p hsa-miR-518a-3p hsa-miR-576-3p
